Organism: Homo sapiens
Source: miEAA, GO Annotations indirect mature

microRNAs (21):
- hsa-miR-1207-5p
- hsa-miR-1827
- hsa-miR-26b-5p
- hsa-miR-3141
- hsa-miR-3960
- hsa-miR-4285
- hsa-miR-4433b-5p
- hsa-miR-4467
- hsa-miR-4508
- hsa-miR-4763-3p
- hsa-miR-4767
- hsa-miR-486-3p
- hsa-miR-5090
- hsa-miR-6132
- hsa-miR-6721-5p
- hsa-miR-6727-5p
- hsa-miR-6775-5p
- hsa-miR-6789-3p
- hsa-miR-6832-3p
- hsa-miR-6836-5p
- hsa-miR-8072

microRNA set: regulation of retrograde protein transport, ER to cytosol (GO:1904152)
